subpallium development (GO:0021544)
Mus musculus, miEAA, GO Annotations indirect mature

microRNAs (7):
- mmu-miR-1264-3p
- mmu-miR-3963
- mmu-miR-5046
- mmu-miR-687
- mmu-miR-124-5p
- mmu-miR-124-3p
- mmu-miR-3971
